Organism: Drosophila melanogaster
Source: FlyEnrichr library GO Biological Process 2018
Set type: genes annotated to a Gene Ontology biological process

Genes (9):
mre11 Fancd2 Tctp Rad9 mus81 mms4 CG10336 Hus1-like spel1

Set: intra-S DNA damage checkpoint (GO:0031573)
